# NOP9

Organism: Homo sapiens
Source: Harmonizome dataset Pathway Commons Protein-Protein Interactions
Set type: interacting protein
Association: protein-protein associations from low-throughput or high-throughput protein-protein interaction data
Measurement: association by data aggregation

NOP9 nucleolar protein.  (NCBI Entrez Gene Database, 161424)

Genes (707):
A1CF ABCF1 ABT1 ACLY ACOT9 ADD1 ADD3 AGBL1 AIFM1 AIMP1 AIMP2 AKAP1 AKAP8 ALKBH5 ALYREF ANXA2 ANXA6 AP2A1 APEX1 API5 ARRB1 ASCC3 ASF1A ASF1B ASPH
ATAD3A ATIC ATP5F1A ATP5F1C ATP5F1D ATP5PB ATP5PD AUH BCAS2 BCLAF1 BMS1 BUD23 BYSL C19orf53 C1QBP CALD1 CAMSAP3 CAPRIN1 CAVIN1 CAVIN3 CCAR1 CCDC124 CCDC59 CCDC86 CCT2
CCT3 CCT4 CCT5 CCT6A CCT7 CCT8 CD81 CD9 CDC42 CDC5L CDK2AP1 CELF1 CENPV CHCHD1 CHLSN CIRBP CKAP4 CKAP5 CLPB CMAS CMSS1 CNBP CNP COBLL1 CPSF1
CPSF2 CPSF6 CPSF7 CPT1A CSDE1 CSNK2B CSTF2 CSTF3 CTCF CTNND1 CWF19L1 DAAM1 DAP3 DARS1 DAZAP1 DBR1 DDB1 DDB2 DDOST DDRGK1 DDX1 DDX17 DDX18 DDX21 DDX23
DDX27 DDX28 DDX39B DDX3X DDX3Y DDX42 DDX46 DDX47 DDX5 DDX50 DDX54 DDX55 DDX56 DDX6 DECR1 DECR2 DHCR24 DHRS2 DHX15 DHX16 DHX38 DHX9 DIS3 DKC1 DNAH1
DNAJC13 DNAJC9 DPY30 DRG1 DTYMK DUS3L EEF1B2 EEF1D EEF1E1 EEF1G EFTUD2 EHHADH EIF2AK2 EIF2S1 EIF2S2 EIF2S3 EIF3A EIF3B EIF3C EIF3D EIF3E EIF3F EIF3G EIF3H EIF3I
EIF3K EIF3L EIF3M EIF4A1 EIF4B EIF4E EIF4G1 EIF4H EIF5B ELAVL1 EMG1 EML4 EPB41L1 EPB41L2 EPRS1 ERH ERI1 ESF1 ESRP2 ESYT1 ESYT2 EWSR1 EXOSC4 EXOSC5 EXOSC6
FAM120A FAR1 FARP1 FASTKD2 FBL FEN1 FGFBP1 FHOD1 FIP1L1 FMR1 FN1 FUBP1 FUBP3 FUS FXR1 G3BP1 G3BP2 GAR1 GEMIN5 GNL2 GNL3 GPATCH4 GPKOW GRB7 GRSF1
GRWD1 GTF2B GTF2E1 GTF2E2 GTF2I GTF3C1 GTF3C2 GTF3C4 GTF3C5 GTPBP1 GTPBP10 GTPBP4 GUCD1 GUF1 H1-0 H1-1 H1-10 H1-2 H1-4 H1-5 H3-3A H4C6 HACD3 HADHA HADHB
HARS1 HARS2 HDLBP HEXIM1 HEXIM2 HKDC1 HLA-A HLA-DRB1 HMGB1 HMGB2 HMGB3 HNF4A HNRNPA0 HNRNPA1 HNRNPA2B1 HNRNPA3 HNRNPAB HNRNPC HNRNPD HNRNPDL HNRNPF HNRNPH1 HNRNPH2 HNRNPH3 HNRNPK
HNRNPL HNRNPLL HNRNPM HNRNPR HNRNPU HNRNPUL2 HP1BP3 HPSE HS2ST1 HSD17B4 HSDL2 HSPA1B HSPA8 HSPA9 IARS1 IFI16 IGF2BP1 IGF2BP2 IGF2BP3 IGLL1 IK ILF2 ILF3 IMP3 IMPDH2
IQGAP1 KARS1 KCTD12 KHDRBS1 KHSRP KIF2A KLF16 KPNA2 KPNB1 LAD1 LAMA5 LARP1 LARP1B LARP4 LARP4B LARS1 LDHA LIG3 LIN28B LONP1 LRPPRC LRRC47 LRRC59 LSM1 LSM14A
LSM14B LSM2 LSM3 LSM6 LSM7 LUC7L LUC7L2 LUC7L3 LYAR LYZ MAGT1 MAP4 MAP4K4 MARCKS MARCKSL1 MARK2 MARS1 MATR3 MAZ MCM3 MCM5 ME2 METTL1 METTL16 METTL17
MGMT MICU1 MICU2 MME MOGS MORF4L2 MPG MPHOSPH10 MPO MRM1 MRPL11 MRPL12 MRPL15 MRPL18 MRPL22 MRPL40 MRPL41 MRPL48 MRPL9 MRPS12 MRPS14 MRPS15 MRPS16 MRPS17 MRPS18B
MRPS2 MRPS23 MRPS26 MRPS27 MRPS28 MRPS31 MRPS34 MRPS35 MRPS7 MRPS9 MSH2 MSH3 MSH6 MTDH MTFMT MTHFD1 MTHFD1L MTREX MYBBP1A NAA38 NAP1L1 NARS1 NARS2 NAT10 NCAPD3
NELFA NELFB NELFCD NELFE NFATC2IP NIPSNAP1 NME1 NME2 NMT1 NOA1 NOB1 NOC2L NOC3L NOC4L NOLC1 NOM1 NONO NOP14 NOP16 NOP53 NOP56 NPLOC4 NPM1 NSUN2 NSUN4
NUCLEOLIN NUDT21 NXF1 P4HB PABPC1 PABPC4 PABPN1 PARP1 PAXIP1 PBXIP1 PCBP1 PCBP2 PDF PECR PEG10 PEG3 PES1 PGD PHF5A PIP4K2A PKP3 PLCD3 PLK1 PLOD1 PLRG1
PNO1 PNPLA6 POLD1 POLDIP3 POLG2 POLR1A POLR1C POLR1G POLR2A POLR2B POLR2C POLR2E POLR2H POLR2I POLR3A POLR3C POLR3D POLRMT POP1 POP4 POP5 PPP1CA PPP1R10 PRKCI PRKDC
PRMT1 PRP4K PRPF19 PRPF3 PRPF31 PRPF4 PRPF6 PRPF8 PRRC2A PRRC2C PSPC1 PTBP1 PTBP3 PTCD3 PTRH2 PUF60 PUM3 PUS1 PUS7 PYCR3 QARS RAMAC RARS1 RBBP4 RBM10
RBM12 RBM14 RBM15 RBM17 RBM19 RBM26 RBM27 RBM3 RBM39 RBM42 RBMX RCC1 RECQL RFC1 RFC2 RFC3 RFC4 RFC5 RNASEH1 RNMT RPA1 RPA2 RPA3 RPL10 RPL15
RPL17 RPL18 RPL19 RPL21 RPL22 RPL23 RPL23A RPL24 RPL26 RPL26L1 RPL27 RPL27A RPL3 RPL31 RPL32 RPL35 RPL36 RPL36A RPL37 RPL38 RPL4 RPL5 RPL6 RPL7 RPL7A
RPL8 RPLP1 RPLP2 RPN1 RPP30 RPP38 RPS10 RPS11 RPS12 RPS13 RPS14 RPS15 RPS15A RPS17 RPS18 RPS2 RPS21 RPS23 RPS24 RPS25 RPS26 RPS27 RPS28 RPS29 RPS3
RPS3A RPS4X RPS4Y1 RPS4Y2 RPS6 RPS7 RPS8 RPS9 RPSA RPUSD2 RRP12 RRS1 RSL1D1 RTCA RTCB RTRAF RUVBL1 RXRB SART1 SCAF4 SDAD1 SEC31B SERBP1 SF3A1 SF3A3
SF3B1 SF3B2 SF3B3 SF3B4 SF3B5 SFPQ SGPL1 SHMT2 SLC1A3 SLC25A3 SLC27A2 SLC3A2 SLIRP SLTM SLX9 SMARCC1 SMU1 SMURF2 SND1 SNRNP200 SNRNP70 SNRPA SNRPA1 SNRPB2 SNRPC
SNRPD1 SNRPD2 SNRPD3 SNRPE SNU13 SOX15 SPATS2L SREK1 SRP14 SRP9 SRPRA SRPRB SRRT SRSF1 SRSF11 SRSF2 SRSF3 SRSF4 SRSF5 SRSF6 SRSF7 SRSF9 SSB SSBP1 SSR4
STAU1 STRAP STRBP SUB1 SUPT5H SUPV3L1 SYNCRIP SYNE1 TAF15 TARDBP TARS2 TBL2 TCP1 TECR TFAM TFB2M TFPI THBS1 THRAP3 THUMPD1 TIA1 TIAL1 TJP1 TJP2 TMEM109
TMEM214 TOE1 TOP1 TOX4 TRA2B TRIM25 TRIM28 TRIM56 TRMT112 TRMT2A TRMT6 TRMT61A TSLIG2 TSLIG3A TSLIG3B TSLIG3C TSN TSR1 TUBA1C TUBA4A TUBB TUFM U2AF1 U2AF2 U2SURP
UBA52 UBAP2L UBC UFL1 UHRF1 USP10 USP39 USP7 UTP14A UTP23 UTP3 VARS2 XRCC1 XRCC5 XRCC6 XRN2 YBX1 YBX3 YTHDF2 YTHDF3 YWHAQ ZC2HC1A ZC3H11A ZC3H15 ZC3H4
ZC3HAV1 ZCCHC3 ZFP91 ZFR ZNF326 ZNF787 ZRANB2

Link: http://www.ncbi.nlm.nih.gov/gene/161424
